GO term: histone lactyltransferase (CoA-dependent) activity
Species: Macaca mulatta
Database: Gene Ontology annotations
Description: Catalysis of the reaction: (L-lysyl-[histone] + lactoyl-CoA = CoA + H+ + N(6)-lactoyl-L-lysyl-[histone].
Identifier: GO:0120301
Synonyms: histone lactyltransferase (CoA dependent) activity; histone lactyltransferase activity (CoA dependent)
Parent terms: is a peptide lactyltransferase (CoA-dependent) activity; is a histone modifying activity
Aspect: molecular function
Evidence codes: IEA electronic annotation

Genes annotated directly (1):
- EP300 (E1A binding protein p300): enables, IEA
